Organism: Homo sapiens
Source: Harmonizome dataset DisGeNET Gene-Disease Associations
Set type: disease
Association: gene-disease associations curated from genetic association studies
Measurement: genetic association by data aggregation from genome-wide association and other genetic association studies

Genes (75):
- A1BG (alpha-1-B glycoprotein)
- APOE (apolipoprotein E)
- ARVCF (ARVCF delta catenin family member)
- BCR (BCR activator of RhoGEF and GTPase)
- CDKN2A (cyclin dependent kinase inhibitor 2A)
- COMT (catechol-O-methyltransferase)
- CRKL (CRK like proto-oncogene, adaptor protein)
- CRP (C-reactive protein)
- CTNNB1 (catenin beta 1)
- CTSE (cathepsin E)
- DLL4 (delta like canonical Notch ligand 4)
- ERBB3 (erb-b2 receptor tyrosine kinase 3)
- EREG (epiregulin)
- F11 (coagulation factor XI)
- FGFR3 (fibroblast growth factor receptor 3)
- FOXO1 (forkhead box O1)
- GATA2 (GATA binding protein 2)
- GATA4 (GATA binding protein 4)
- GATA6 (GATA binding protein 6)
- GCLC (glutamate-cysteine ligase catalytic subunit)
- GDF1 (growth differentiation factor 1)
- GJA5 (gap junction protein alpha 5)
- GJA8 (gap junction protein alpha 8)
- GP1BB (glycoprotein Ib platelet subunit beta)
- HIRA (histone cell cycle regulator)
- IL1B (interleukin 1 beta)
- ISL1 (ISL LIM homeobox 1)
- JMJD1C (jumonji domain containing 1C)
- KRT20 (keratin 20)
- LIAT1 (ligand of ATE1)
- MAPK1 (mitogen-activated protein kinase 1)
- MBOAT4 (membrane bound ghrelin O-acyltransferase MBOAT4)
- MEF2C (myocyte enhancer factor 2C)
- MET (MET proto-oncogene, receptor tyrosine kinase)
- MT-CO2 (mitochondrially encoded cytochrome c oxidase II)
- NEK8 (NIMA related kinase 8)
- NHS (NHS actin remodeling regulator)
- NKX2-5 (NK2 homeobox 5)
- NKX2-6 (NK2 homeobox 6)
- NME1 (NME/NM23 nucleoside diphosphate kinase 1)
- NOC2L (NOC2 like nucleolar associated transcriptional repressor)
- NRG4 (neuregulin 4)
- NRP1 (neuropilin 1)
- NT5E (5'-nucleotidase ecto)
- PAX3 (paired box 3)
- PAX5 (paired box 5)
- PAX6 (paired box 6)
- PLXND1 (plexin D1)
- PRDM1 (PR/SET domain 1)
- PRKD1 (protein kinase D1)
- PTCRA (pre T cell antigen receptor alpha)
- PTEN (phosphatase and tensin homolog)
- PTGS2 (prostaglandin-endoperoxide synthase 2)
- PTH (parathyroid hormone)
- PUF60 (poly(U) binding splicing factor 60)
- RBX1 (ring-box 1)
- RET (ret proto-oncogene)
- RREB1 (ras responsive element binding protein 1)
- SEC24C (SEC24 homolog C, COPII component)
- SEMA3C (semaphorin 3C)
- STUB1 (STIP1 homology and U-box containing protein 1)
- TBX1 (T-box transcription factor 1)
- TBX2 (T-box transcription factor 2)
- TBX3 (T-box transcription factor 3)
- TGFA (transforming growth factor alpha)
- TMEFF2 (transmembrane protein with EGF like and two follistatin like domains 2)
- TMEM260 (transmembrane protein 260)
- TNF (tumor necrosis factor)
- TP53 (tumor protein p53)
- TSC1 (TSC complex subunit 1)
- UFD1 (ubiquitin recognition factor in ER associated degradation 1)
- UGCG (UDP-glucose ceramide glucosyltransferase)
- VEGFA (vascular endothelial growth factor A)
- ZIC4 (Zic family zinc finger 4)
- ZMYM2 (zinc finger MYM-type containing 2)

Gene list: Truncus Arteriosus, Persistent
Link: https://www.disgenet.org/browser/0/1/0/C0041207
